Gene set: NR5A2
Species: Homo sapiens
Database: Harmonizome dataset Pathway Commons Protein-Protein Interactions
Description: nuclear receptor subfamily 5, group A, member 2.  (NCBI Entrez Gene Database, 2494)
Link: http://www.ncbi.nlm.nih.gov/gene/2494
Set type: interacting protein
Association: protein-protein associations from low-throughput or high-throughput protein-protein interaction data
Measurement: association by data aggregation

Genes (31):
SUMO1, PPARGC1A, BCKDK, NR0B2, GPS2, CTNNB1, PROX1, CENPT, PNRC1, FTH1, SMARCD3, SRC, ALB, NSD1, HNF4A, NCOA2, COPS5, RAD54L2, NCOA3, CREB1, HNF1A, EDF1, POLR2D, NPPA, ILF3,
PRKACA, PNRC2, NCOR2, NRIP1, UBE2I, NCOA1
